GO term: methylarsonate reductase activity
Species: Xenopus laevis
Database: Gene Ontology annotations
Description: Catalysis of the reaction: 2 glutathione + H+ + methylarsonate = glutathione disulfide + H2O + methylarsonous acid.
Identifier: GO:0050610
Parent terms: is a oxidoreductase activity, acting on phosphorus or arsenic in donors, disulfide as acceptor
Aspect: molecular function
Evidence codes: IEA electronic annotation

Genes annotated directly (2):
- gsto2.L (glutathione S-transferase omega 2 L homeolog): enables, IEA
- gsto1.S (glutathione S-transferase omega 1 S homeolog): enables, IEA
